GO Molecular Function Annotations
Organism: Homo sapiens
Source: Harmonizome
curated annotations of genes with molecular functions

## endoribonuclease activity, cleaving mirna-paired mrna
Genes: AGO2

## rrna (uridine-2'-o-)-methyltransferase activity
Catalysis of the reaction: S-adenosyl-L-methionine + rRNA = S-adenosyl-L-homocysteine + rRNA containing 2'-O-methyluridine. (Gene Ontology, GO_0008650)
Genes: MRM2

## isocitrate dehydrogenase (nadp+) activity
Catalysis of the reaction: isocitrate + NADP+ = 2-oxoglutarate + CO2 + NADPH + H+. (Gene Ontology, GO_0004450)
Genes: IDH1, IDH2

## polynucleotide 5'-hydroxyl-kinase activity
Catalysis of the reaction: NTP + 5'-dephosphopolynucleotide = NDP + 5'-phosphopolynucleotide. The polynucleotide may be DNA or RNA. (Gene Ontology, GO_0051731)
Genes: CLP1, N4BP2, NOL9, PNKP

## 3-methyl-2-oxobutanoate dehydrogenase (2-methylpropanoyl-transferring) activity
Catalysis of the reaction: 3-methyl-2-oxobutanoate + lipoamide = S-(2-methylpropanoyl)dihydrolipoamide + CO2. (Gene Ontology, GO_0003863)
Genes: BCKDHA, BCKDHB

## mrna (nucleoside-2'-o-)-methyltransferase activity
Catalysis of the reaction: S-adenosyl-L-methionine + m7G(5')pppR-RNA = S-adenosyl-L-homocysteine + m7G(5')pppRm-RNA. R may be guanosine or adenosine. (Gene Ontology, GO_0004483)
Genes: CMTR1, CMTR2

## oxidoreductase activity, acting on ch or ch2 groups, quinone or similar compound as acceptor
Catalysis of an oxidation-reduction (redox) reaction in which a CH2 group acts as a hydrogen or electron donor and reduces a quinone or similar acceptor molecule. (Gene Ontology, GO_0033695)
Genes: CYP1A2, CYP2C8, CYP2C9, CYP3A4

## succinate dehydrogenase (ubiquinone) activity
Catalysis of the reaction: succinate + ubiquinone = fumarate + ubiquinol. (Gene Ontology, GO_0008177)
Genes: SDHA, SDHB

## oxidoreductase activity, acting on ch or ch2 groups, nad or nadp as acceptor
Catalysis of an oxidation-reduction (redox) reaction in which a CH2 group acts as a hydrogen or electron donor and reduces NAD+ or NADP. (Gene Ontology, GO_0016726)
Genes: AOX1, XDH

## glutamate dehydrogenase (nad+) activity
Catalysis of the reaction: L-glutamate + H2O + NAD+ = 2-oxoglutarate + NH3 + NADH + H+. (Gene Ontology, GO_0004352)
Genes: GLUD1, GLUD2

## cysteine-type carboxypeptidase activity
Catalysis of the hydrolysis of C-terminal peptide bonds in a polypeptide chain by a mechanism in which the sulfhydryl group of a cysteine residue at the active center acts as a nucleophile. (Gene Ontology, GO_0016807)
Genes: CTSV

## phosphatidylcholine-sterol o-acyltransferase activator activity
Increases the activity of phosphatidylcholine-sterol O-acyltransferase, an enzyme that converts cholesterol and phosphatidylcholine (lecithins) to cholesteryl esters and lyso-phosphatidylcholines. (Gene Ontology, GO_0060228)
Genes: APOA1, APOA2, APOA5, APOC1, APOE

## nf-kappab-inducing kinase activity
Catalysis of the phosphorylation of the alpha or beta subunit of the inhibitor of kappaB kinase complex (IKK). (Gene Ontology, GO_0004704)
Genes: ALK, IKBKE, IRAK1, MAP3K14, PPP4C, RIPK3

## l-phenylalanine:pyruvate aminotransferase activity
Catalysis of the reaction: pyruvate + L-phenylalanine = phenylpyruvate + L-alanine. (Gene Ontology, GO_0047312)
Genes: KYAT1

## d-xylose 1-dehydrogenase (nadp+) activity
Catalysis of the reaction: D-xylose + NADP(+) = D-xylono-1,5-lactone + H(+) + NADPH. (Gene Ontology, GO_0047837)
Genes: DHDH

## dihydropyrimidine dehydrogenase (nadp+) activity
Catalysis of the reaction: 5,6-dihydrouracil + NADP+ = uracil + NADPH + H+. (Gene Ontology, GO_0017113)
Genes: DPYD

## 15-hydroxyprostaglandin dehydrogenase (nadp+) activity
Catalysis of the reaction: NADP(+) + prostaglandin E(1) = 15-dehydro-prostaglandin E1 + H(+) + NADPH. (Gene Ontology, GO_0047021)
Genes: CBR1

## intramolecular oxidoreductase activity, interconverting keto- and enol-groups
Catalysis of an oxidation-reduction (redox) reaction in which the hydrogen donor and acceptor, which is a keto- or an enol-group, are the same molecule, and no oxidized product appears. (Gene Ontology, GO_0016862)
Genes: MIF

## glutamate dehydrogenase [nad(p)+] activity
Genes: GLUD1, GLUD2

## succinate-semialdehyde dehydrogenase [nad(p)+] activity
Genes: ALDH5A1

## mrna (guanine-n7-)-methyltransferase activity
Catalysis of the reaction: S-adenosyl-L-methionine + G(5')pppR-RNA = S-adenosyl-L-homocysteine + m7G(5')pppR-RNA. m7G(5')pppR-RNA is mRNA containing an N7-methylguanine cap; R may be guanosine or adenosine. (Gene Ontology, GO_0004482)
Genes: RNMT

## hydrolase activity, acting on acid sulfur-nitrogen bonds
Catalysis of the hydrolysis of any acid sulfur-nitrogen bond. (Gene Ontology, GO_0016826)
Genes: SGSH

## endoribonuclease activity, cleaving sirna-paired mrna
Catalysis of the endonucleolytic cleavage of the mRNA in a double-stranded RNA molecule formed by the base pairing of an mRNA with an siRNA, yielding 5'-phosphomonoesters. (Gene Ontology, GO_0070551)
Genes: AGO2

## [pyruvate dehydrogenase (lipoamide)] phosphatase activity
Catalysis of the reaction: [pyruvate dehydrogenase (lipoamide)] phosphate + H2O = [pyruvate dehydrogenase (lipoamide)] + phosphate. (Gene Ontology, GO_0004741)
Genes: PDP1, PDP2

## testosterone 17-beta-dehydrogenase (nadp+) activity
Catalysis of the reaction: NADP+ + testosterone = NADPH + H+ + androst-4-ene-3,17-dione. (Gene Ontology, GO_0047045)
Genes: AKR1C3, HSD17B14, HSD17B3

## nad(p)h dehydrogenase (quinone) activity
Genes: CBR4, NQO1

## a-type (transient outward) potassium channel activity
Catalysis of the transmembrane transfer of a potassium ion by an outwardly-rectifying voltage-gated channel that produces a transient outward current upon a step change in membrane potential. (Gene Ontology, GO_0005250)
Genes: KCND2, KCND3, KCNIP2

## translation release factor activity, codon nonspecific
A translation release factor that is not specific to particular codons; binds to guanine nucleotides. (Gene Ontology, GO_0016150)
Genes: MRPL58

## all-trans-retinyl-ester hydrolase, 11-cis retinol forming activity
Catalysis of the reaction: H(2)O + all-trans-retinyl ester = 11-cis-retinol + fatty acid. (Gene Ontology, GO_0052885)
Genes: RPE65

## jak pathway signal transduction adaptor activity
The binding activity of a molecule that brings together two molecules of the JAK signal transduction pathway, permitting them to function in a coordinated way. (Gene Ontology, GO_0008269)
Genes: SH2B2, SOCS2

